Organism: Homo sapiens
Source: Enrichr library Rummagene signatures
Set type: gene sets mined from supplementary tables of open-access papers
Resource: https://rummagene.com/

Labelled down (1164):
AARS1, ABCC10, ABCF1, ABCF3, ABHD3, ABL1, ACADL, ACAT2, ACBD3, ACD, ACKR4, ACLY, ACO2, ACOT9, ACSS3, ACTN3, ACVRL1, ADAM10, ADAM12, ADAP2, ADGRG1, ADH5, ADI1, ADM, ADO,
AGK, AGPAT2, AHCY, AIDA, AJAP1, AKIRIN1, AKR7A2, AKR7A3, AKR7L, AKT1, ALAS1, ALDH4A1, ALDOA, AMBRA1, AMD1, AMDHD2, AMIGO2, ANAPC2, ANK1, ANKMY2, ANKRD12, ANO10, ANO2, ANXA2, ANXA2P2,
ANXA4, ANXA7, AP1M2, APP, APPBP2, ARFIP2, ARG2, ARHGAP1, ARHGDIB, ARHGEF2, ARID3A, ARL1, ARNT2, ARPP19, ASB7, ASB8, ASCC3, ASS1, ATAT1, ATF1, ATF5, ATF6, ATG13, ATMIN, ATP10B,
ATP10D, ATP11B, ATP1B1, ATP1B3, ATP6V0B, ATP6V1B2, ATP6V1D, ATPAF2, ATRNL1, ATXN1, AURKB, AUTS2, AZGP1, B3GALT4, B3GNT3, B4GALT7, B4GAT1, BAD, BAG3, BCAS3, BCL7B, BECN1, BEND5, BHMT2, BIRC5,
BLCAP, BLMH, BLVRA, BMERB1, BNIP3, BNIP3L, BPTF, BTBD2, BUB1B, BUD23, C1GALT1, C2, C2CD5, CACNA1C, CACNB3, CALU, CAMKV, CAMSAP2, CAND1, CANT1, CAPN15, CAPN2, CAPNS1, CARD14, CARF,
CARS1, CASC3, CASP7, CAST, CAT, CAV1, CBFA2T3, CBR1, CBX3, CCDC59, CCDC68, CCDC85B, CCDC86, CCN1, CCNA2, CCNB1, CCNB2, CCND1, CCR4, CCRL2, CCT5, CCT7, CD163, CD1D, CD300A,
CD320, CD44, CD86, CDC20, CDC25A, CDC25B, CDC34, CDC37, CDCA3, CDCA4, CDH11, CDK1, CDK19, CDK4, CDK7, CDKN1A, CEACAM1, CEACAM5, CEACAM6, CEACAM7, CEBPB, CEBPG, CEMIP2, CENPF, CEP192,
CERS4, CES2, CETN3, CFB, CFH, CHAC1, CHERP, CHMP1B, CHMP6, CHPF, CHPF2, CIAO3, CIAPIN1, CIRBP, CISD1, CKAP2, CKAP4, CLCN5, CLCN7, CLDND1, CLEC16A, CLIC1, CLIC4, CLSTN1, CLTB,
CLTC, CMKLR1, CNBP, CNDP2, CNKSR1, CNOT1, CNOT8, CNOT9, COASY, COG2, COG4, COG7, COPB2, COPS4, COPZ2, COQ6, COTL1, COX7B, COX8A, CPE, CPNE3, CRABP2, CREB1, CREBBP, CREG1,
CRELD2, CREM, CRIP2, CRK, CRTAP, CRYZ, CSF1, CSK, CSNK1A1, CSNK2A2, CSPP1, CSRNP2, CSRP1, CTDSP1, CTNND1, CTNS, CTSL, CTSV, CUEDC1, CWH43, CX3CL1, CYCS, CYP7A1, CYTH1, DAG1,
DCAF6, DCK, DCTD, DCTN6, DCUN1D4, DDAH1, DDB2, DDIT4, DDX10, DDX11, DDX11L8, DDX12P, DDX47, DECR1, DENND1A, DENND1B, DEPP1, DERA, DFFA, DGKA, DHODH, DHRS7, DIPK1A, DLD, DLG3,
DMAC2, DMAC2L, DNAJA3, DNAJB1, DNAJC11, DNAJC15, DNM1L, DNM3, DNMT3A, DNTTIP2, DPEP2, DPH2, DPP4, DRAP1, DSC2, DUS4L, DUSP1, DUSP11, DUSP14, DUSP26, DUSP3, DUSP4, DUSP6, DYM, DYNC2H1,
DYNLT3, EBNA1BP2, EBP, ECH1, EDEM1, EDN1, EDN3, EED, EEF1A2, EFCAB14, EFCC1, EFNB1, EGFL7, EGFR, EGR4, EHMT2, EIF1AX, EIF1AY, EIF2B1, EIF4EBP1, EIF5, ELAC2, ELOVL1, ELOVL6, EMC2,
EML2, ENDOU, ENOPH1, EPB41L2, EPHA4, EPHA5, EPN3, EPRS1, EPS8, EPS8L1, ERBB2, ERO1A, ESM1, ETFB, EVI5, EXOSC4, EXT1, EZH2, F10, FBXL6, FBXO2, FBXO21, FBXO7, FCGR2A, FCGR2B,
FCGR2C, FDFT1, FDPS, FECH, FEN1, FFAR3, FGF12, FGFR2, FHL2, FIS1, FKBP1A, FKBP1C, FKBP3, FKBP4, FLOT1, FLRT2, FLT3LG, FN1, FOSL1, FOXF2, FOXJ3, FOXM1, FOXO3, FOXO4, FRMPD1,
G3BP1, GADD45A, GAL3ST4, GALE, GAPVD1, GDF15, GDPD3, GEMIN2, GET1, GFER, GFI1, GFPT1, GINS2, GJA1, GLI3, GLOD4, GLRX, GMIP, GNAI2, GNAS, GNB5, GNPDA1, GOLT1B, GPATCH2L, GPC1,
GPD1, GPLD1, GPR42, GPT, GRAP, GRAPL, GRB10, GRB2, GRB7, GRN, GSAP, GSTZ1, GTF2A2, GTF2E2, GTPBP8, GTSE1, H2BC13, HACD3, HADH, HBP1, HDAC2, HEBP2, HECTD3, HERPUD1, HGH1,
HIF1A, HIF3A, HK1, HMG20B, HMGCR, HMGCS1, HMOX1, HNMT, HOMER3, HOOK1, HOXA10, HOXA3, HPS1, HPSE2, HSD17B10, HSD17B11, HSD17B2, HSP90AA1, HSP90AA4P, HSPA1A, HSPA4, HSPA8, HSPB1, HSPB3, HSPD1,
HTATSF1, HYOU1, IARS2, ICMT, IDH3G, IER3, IFRD2, IFT27, IGF1R, IGF2R, IGFBP3, IKBKE, IL10RA, IL15RA, IL1A, IL20RA, IL22RA1, IL36R, ILK, IMPDH2, INPP1, INPP5B, INPP5D, INSIG1, INSIG2,
IQGAP1, IQSEC2, IRF6, ISG20, ITFG1, ITGA10, ITGA7, ITGAE, ITGB1, ITGB1BP1, ITGB5, ITGB7, ITPR2, JAG1, JMJD6, JPT1, JUND, KAT2B, KCMF1, KCNH6, KCNJ4, KCNS3, KCTD5, KDELR2, KDM3A,
KDM8, KEAP1, KHDC4, KIF11, KIF13B, KIF14, KIF20A, KIF21B, KIF3B, KIF4A, KIF4B, KIFBP, KLF13, KLHDC2, KLHL21, KLK11, KPNA2, LAP3, LBH, LBR, LCK, LDAH, LDB1, LFNG, LGALS4,
LGALS8, LGMN, LILRA5, LIN7B, LIPA, LITAF, LMNB2, LMO3, LPGAT1, LRP10, LRP2BP, LRPAP1, LRPPRC, LRRC59, LSM4, LSM5, LSM6, LTBP1, LY6G6C, LYPLA1, MAB21L1, MACF1, MACO1, MADD, MAFG,
MAGI2, MAML1, MAN2B1, MAN2C1, MAP2K3, MAP3K13, MAP4, MAPK1IP1L, MAPK9, MAPKAPK2, MAPRE3, MARCKSL1, MAT2A, MAU2, MBNL1, MBNL2, MBTPS1, MCM3, MCM6, MCOLN1, MCOLN3, MCUR1, MDM4, MECR, MED16,
MED21, MED25, MEST, METAP1, METTL1, MFSD6, MGAT3, MICALL1, MIF, MIS18A, MKI67, MKRN2, MLEC, MLLT11, MOB1A, MPC1, MPC2, MPZL1, MRM3, MRPL12, MRPL17, MRPL19, MRPL2, MRPL42, MRPS12,
MRPS16, MRPS2, MRPS7, MSH3, MSH6, MSRA, MT1X, MT2A, MTFR1, MTHFD2, MVP, MYBL2, MYCBP, MYCBP2, MYO10, MYO1F, NAAA, NCAPD2, NCDN, NCF4, NCOA3, NDST1, NDUFC1, NDUFS3, NECAP1,
NEIL3, NEK7, NELFA, NENF, NES, NET1, NFE2L2, NFKBIB, NHLH2, NID1, NIPSNAP1, NIPSNAP3A, NIPSNAP3B, NIT1, NMT1, NNT, NOC3L, NOCT, NOLC1, NOP56, NOSIP, NPC1, NPDC1, NPEPL1, NPHP4,
NPRL3, NPTX2, NR2C1, NR2F6, NR6A1, NRAS, NRIP1, NRXN2, NSDHL, NSMAF, NT5E, NUDCD3, NUDT9, NUP133, NUP37, NUP62, NUP85, NUP88, NVL, NXPH4, OASL, OAZ1, OCEL1, ODC1, OLFML3,
OLIG2, OPN3, ORC3, OSBPL10, OSBPL3, OXA1L, OXLD1, OXSR1, P4HA2, PAFAH1B1, PAFAH1B3, PAICS, PAK4, PAPSS2, PARP1, PARP2, PBLD, PBXIP1, PCBD1, PCCB, PCLAF, PCM1, PCMT1, PCNA, PDCD4,
PDGFA, PDHX, PDK1, PDLIM3, PDS5A, PEA15, PEG10, PELI1, PFN1, PGAM1, PGAM4, PGAP4, PGBD5, PGM1, PGM3, PGRMC1, PHB2, PHGDH, PHYH, PIK3C2B, PILRB, PIN1, PINK1, PIP4K2B, PKIA,
PKIG, PLA2G15, PLA2G4A, PLAA, PLCB3, PLCH1, PLCH2, PLEC, PLEKHG6, PLEKHM1, PLEKHO2, PLK1, PLOD3, PLPBP, PLS1, PLVAP, PLXNB3, PMF1, PMF1-BGLAP, PMM2, PNP, POLD4, POLL, POLR1C, POLR2D,
POLR2I, POLR2K, POLR2L, POP4, PPAT, PPIA, PPIB, PPIC, PPIE, PPP1R26, PPP2R3A, PPP2R3C, PPP2R5A, PPP2R5B, PPP2R5E, PPP4R2, PPP6R3, PRG4, PRIM1, PRKACA, PRKAG2, PRKAR1B, PRKCD, PRMT5, PRPF4,
PRSS23, PRSS8, PRUNE2, PSG1, PSG3, PSG4, PSG6, PSG7, PSG8, PSG9, PSIP1, PSMB3, PSMB8, PSMD11, PSMD2, PSMD4, PSMD9, PSME1, PSME3, PSMG1, PSRC1, PTBP2, PTBP3, PTK2, PTN,
PTPN1, PTPN12, PTPRH, PTPRK, PTPRO, PTPRR, PTPRU, PTTG1, PTTG2, PTTG3P, PUF60, PWP1, PXDN, PXMP2, PXN, PYCR1, PYGO1, QKI, RAB11FIP2, RAB11FIP5, RAB27B, RAB31, RAB6A, RAB6C, RAB6D,
RAE1, RALA, RAN, RANBP10, RAP1GAP, RAPGEF4, RAPGEF5, RASA1, RASAL2, RASGRP3, RASSF1, RASSF7, RB1, RB1CC1, RBFOX1, RBKS, RBM34, RBM41, RBM6, RBP4, RCAN3, RCBTB2, RCHY1, RDH5, REEP2,
RELB, RER1, REST, RFC2, RFNG, RFX3, RFX5, RGCC, RGP1, RHBDF2, RHEB, RHOA, RHOT2, RIMBP2, RIMS3, RLN1, RLN2, RMC1, RMDN3, RNASE1, RND3, RNF122, RNF208, RNF25, RNH1,
RNMT, RNPS1, ROBO3, RPA1, RPGR, RPIA, RPL15, RPL29, RPL36, RPL36A, RPL36AL, RPN1, RPS4X, RPS6KA1, RPS8, RRAGA, RRM2, RRP1B, RSL24D1, RTN2, RTN4, RTRAF, RUFY1, RUVBL1, RXYLT1,
S100A13, S100A6, SACM1L, SACS, SALL2, SCAND1, SCCPDH, SCN2B, SCN4A, SCNN1B, SCRN1, SDC1, SDHB, SEC13, SEMA3C, SEMA4D, SERPINE1, SERTAD3, SGCB, SH2B1, SHB, SIRT4, SKIC2, SKIC8, SLAMF8,
SLC11A2, SLC13A3, SLC15A3, SLC19A2, SLC24A2, SLC25A13, SLC25A15, SLC25A4, SLC25A46, SLC28A3, SLC2A6, SLC35A1, SLC35B1, SLC35F2, SLC38A10, SLC38A2, SLC48A1, SLC6A8, SLC7A1, SLC7A10, SLC7A5, SLC8A2, SLCO2A1, SLIT3, SMARCA1,
SMARCC1, SMARCD2, SMC3, SMC4, SMNDC1, SMYD5, SNAP91, SNX6, SNX7, SOCS7, SOX4, SPAG1, SPAG7, SPATA2, SPCS3, SPDEF, SPHK2, SPIDR, SPON2, SPP1, SPR, SPRED2, SPSB1, SPTBN2, SQSTM1,
SRSF4, SSBP3, SSPN, ST7, STAG3, STAMBP, STAT2, STK25, STK38, STK4, STMN1, STMN2, STT3A, STUB1, STX4, STXBP1, SUPV3L1, SUV39H1, SUZ12, SYNCRIP, SYNDIG1, SYNPO, SYPL1, SZT2, TAP1,
TARS1, TATDN2, TAX1BP3, TBC1D13, TBCCD1, TBP, TBPL1, TBXAS1, TCEA2, TDP1, TENM3, TENT4A, TERF2IP, TESK1, TEX10, TFDP1, TFDP3, TFIP11, TFPI2, TFR2, TGFB3, THAP11, THOC5, THYN1, TIMELESS,
TIMM17B, TIMM8A, TIMM9, TIMP1, TIMP2, TIMP3, TIPIN, TJP1, TKT, TLCD3A, TLE1, TLK2, TM9SF2, TM9SF3, TMCO1, TMED10, TMEM109, TMEM14A, TMEM151B, TMEM176A, TMEM50A, TMEM53, TMEM8B, TMEM97, TNFRSF21,
TNIP1, TNNI3, TNPO1, TNS3, TNS4, TOLLIP, TOM1L1, TOMM34, TOMM70, TOP2A, TOR1A, TP53, TP53BP1, TP53BP2, TPD52L2, TPI1, TPM1, TPM4, TRAK2, TRAPPC3, TREM2, TRIB1, TRIB3, TRIM2, TRPS1,
TSC2, TSC22D3, TSEN2, TSKS, TSPAN3, TSPAN4, TSPAN6, TTC3, TTI1, TUBA1A, TUBA4A, TUBB6, TWF2, TXLNA, TXNDC9, TXNRD1, TYMS, UBE2A, UBE2C, UBE2L6, UBE2S, UBE3C, UBN1, UBTF, UBXN1,
UFSP2, UGDH, UNC93A, UQCRB, URI1, USP13, USP14, USP22, USP7, VAC14, VAMP1, VAPB, VASH1, VAT1, VDAC1, VEGFA, VGLL4, VILL, VIM, VPS26C, VPS28, VPS35, VPS45, WASHC4, WASHC5,
WBP4, WDR26, WDTC1, WHRN, WIPF2, XBP1, XPNPEP1, XPO7, YARS2, YBX3, YKT6, YME1L1, YPEL5, ZBBX, ZBTB5, ZBTB7A, ZC2HC1A, ZC3H13, ZCCHC10, ZDHHC14, ZDHHC6, ZFP36, ZFP36L1, ZFPM2, ZFYVE26,
ZHX2, ZMYM3, ZNF236, ZNF266, ZNF282, ZNF334, ZNF395, ZNF446, ZNF561, ZNF562, ZNF609, ZNF688, ZNF804A, ZNHIT2

Gene set: PMC9886283-Table1.XLSX-target Module Dn symbol-Unnamed 2
Study: PMC9886283
